# posterior visceral endoderm

Organism: Mus musculus
Source: Alliance of Genome Resources curated wild-type expression
Aspect: anatomical structure

Genes expressed here (11):
- Cdh1 (cadherin 1): (TS09, immunohistochemistry) PMID:23824574
- Cer1 (cerberus 1, DAN family BMP antagonist): (TS07, immunohistochemistry) PMID:36626872
- Ctnnb1 (catenin beta 1): (TS09, immunohistochemistry) PMID:23824574
- Dkk1 (dickkopf WNT signaling pathway inhibitor 1): (TS09, immunohistochemistry) PMID:36626872
- Dppa3 (developmental pluripotency-associated 3): (TS12, immunohistochemistry) PMID:28322735; (TS11, immunohistochemistry) PMID:28322735
- Foxa2 (forkhead box A2): (TS08, immunohistochemistry) PMID:23824574; (TS12, immunohistochemistry) PMID:28322735; 2 more
- Ifitm3 (interferon induced transmembrane protein 3): (TS12, immunohistochemistry) PMID:23639725
- Mixl1 (Mix paired-like homeobox): (TS11, immunohistochemistry) PMID:28322735; (TS11, immunohistochemistry) PMID:24632399
- Pou5f1 (POU domain, class 5, transcription factor 1): (TS12, immunohistochemistry) PMID:18213575; (TS12, immunohistochemistry) PMID:28322735; 2 more
- Sox17 (SRY (sex determining region Y)-box 17): (TS09, immunohistochemistry) PMID:23824574
- T (brachyury, T-box transcription factor T): (TS10, immunohistochemistry) PMID:16545989; (TS11, immunohistochemistry) PMID:28322735; 1 more

Further genes annotated to more specific terms (1):
Runx1

Identifier: EMAPA:36069
Parent terms: part of primitive endoderm
Child terms with annotated genes: embryonic posterior visceral endoderm (1); extraembryonic posterior visceral endoderm (2)
